GO term: transmitter-gated monoatomic ion channel activity involved in regulation of postsynaptic membrane potential
Species: Danio rerio
Database: Gene Ontology annotations
Description: Any transmitter-gated ion channel activity that is involved in regulation of postsynaptic membrane potential.
Identifier: GO:1904315
Parent terms: is a transmitter-gated monoatomic ion channel activity
Child terms with annotated genes: acetylcholine-gated monoatomic cation-selective channel activity (17)
Aspect: molecular function
Evidence codes: IBA biological aspect of ancestor; IEA electronic annotation

Genes annotated directly (1):
- chrnb1l (cholinergic receptor, nicotinic, beta 1 (muscle) like): enables, IEA

Genes annotated directly: enables, IBA (25):
- si:ch211-264f5.8 (si:ch211-264f5.8)
- grin3ba (glutamate ionotropic receptor NMDA type subunit 3B a)
- gabra2a (gamma-aminobutyric acid type A receptor subunit alpha2a)
- grin2bb (glutamate ionotropic receptor NMDA type subunit 2B b)
- grin3bb (glutamate ionotropic receptor NMDA type subunit 3B b)
- grid1b (glutamate ionotropic receptor delta type subunit 1b)
- grin2ca (glutamate receptor, ionotropic, N-methyl D-aspartate 2Ca)
- gabra6a (gamma-aminobutyric acid type A receptor subunit alpha6a)
- grik5 (glutamate ionotropic receptor kainate type subunit 5)
- si:ch211-251b21.1 (si:ch211-251b21.1)
- grik4 (glutamate ionotropic receptor kainate type subunit 4)
- gabra1 (gamma-aminobutyric acid type A receptor subunit alpha1)
- grik1b (glutamate ionotropic receptor kainate type subunit 1b)
- gabra6b (gamma-aminobutyric acid type A receptor subunit alpha6b)
- gria2a (glutamate ionotropic receptor AMPA type subunit 2a)
- gabra5 (gamma-aminobutyric acid type A receptor subunit alpha5)
- gria3b (glutamate ionotropic receptor AMPA type subunit 3b)
- gabrg1 (gamma-aminobutyric acid type A receptor subunit gamma1)
- grid1a (glutamate ionotropic receptor delta type subunit 1a)
- grik1a (glutamate ionotropic receptor kainate type subunit 1a)
- grik2 (glutamate ionotropic receptor kainate type subunit 2)
- grin2aa (glutamate ionotropic receptor NMDA type subunit 2A a)
- grid2 (glutamate ionotropic receptor delta type subunit 2)
- grik3 (glutamate ionotropic receptor kainate type subunit 3)
- grik6 (glutamate receptor, ionotropic, kainate 6)

Further genes annotated to more specific terms (16):
chrna1 chrna10a chrna10b chrna11 chrna2b chrna3 chrna4a chrna8 chrna9a chrna9b chrnb2 chrnb4 chrnb5a chrnb5b chrne chrng
